Drug targets in DrugBank (Homo sapiens), drug, status and target genes

Compound 5, 2-(Naphthalen-1-Yl-Oxalyl-Amino)-Benzoicacid (experimental): PTPN1
Enoxolone (status not stated): PTPN1
Hydrogen peroxide (approved): PTPN1
ISIS 113715 (status not stated): PTPN1
ISOTHIAZOLIDINONE ANALOG (experimental): PTPN1
Licochalcone A (status not stated): PTPN1
N-(3-Carboxypropanoyl)-L-phenylalanyl-3-carboxy-O-(carboxymethyl)-N-pentyl-L-tyrosinamide (experimental): PTPN1
N-(Bromoacetyl)-beta-alanyl-N-(2-{4-[(carboxycarbonyl)amino]phenyl}ethyl)-L-serinamide (experimental): PTPN1
N-ACETYL-L-PHENYLALANYL-4-[DIFLUORO(PHOSPHONO)METHYL]-L-PHENYLALANINAMIDE (experimental): PTPN1
Novo Nordisk a/S Compound (experimental): PTPN1
PNU177836 (experimental): PTPN1
Trypan blue free acid (approved): PTPN1
[(3R)-3-(Methylcarbamoyl)-2-{[(2-methyl-2-propanyl)oxy]carbonyl}-1,2,3,4-tetrahydro-7-isoquinolinyl]sulfamic acid (experimental): PTPN1
[(3S)-3-(Methylcarbamoyl)-2-{[(2-methyl-2-propanyl)oxy]carbonyl}-1,2,3,4-tetrahydro-7-isoquinolinyl]sulfamic acid (experimental): PTPN1
[(4-{4-[4-(Difluoro-Phosphono-Methyl)-Phenyl]-Butyl}-Phenyl)-Difluoro-Methyl]-Phosphonic Acid (experimental): PTPN1
[[4-(Aminomethyl)Phenyl]Amino]Oxo-Acetic Acid, (experimental): PTPN1
[{2-bromo-4-[(2R)-3-oxo-2,3-diphenylpropyl]phenyl}(difluoro)methyl]phosphonic acid (experimental): PTPN1
{4-[(2S)-2-({[(1S)-1-Carboxy-2-phenylethyl]carbamoyl}amino)-3-oxo-3-(pentylamino)propyl]phenoxy}malonic acid (experimental): PTPN1
{4-[(2s,4e)-2-(1,3-Benzothiazol-2-Yl)-2-(1h-1,2,3-Benzotriazol-1-Yl)-5-Phenylpent-4-Enyl]Phenyl}(Difluoro)Methylphosphonic Acid (experimental): PTPN1
{[2-(1h-1,2,3-Benzotriazol-1-Yl)-2-(3,4-Difluorophenyl)Propane-1,3-Diyl]Bis[4,1-Phenylene(Difluoromethylene)]}Bis(Phosphonic Acid) (experimental): PTPN1
{[7-(Difluoro-Phosphono-Methyl)-Naphthalen-2-Yl]-Difluoro-Methyl}-Phosphonic Acid (experimental): PTPN1
Dodecyltrimethylammonium (experimental): PTPN11
JAB-3068 (status not stated): PTPN11
Tiludronic acid (approved): PTPN6, PTPN12, ATP6V0A1, PTPRE
(4-ETHYLPHENYL)SULFAMIC ACID (experimental): PTPRB
(4-{4-[(TERT-BUTOXYCARBONYL)AMINO]-2,2-BIS(ETHOXYCARBONYL)BUTYL}PHENYL)SULFAMIC ACID (experimental): PTPRB
Razuprotafib (status not stated): PTPRB, TEK
{4-[2,2-BIS(5-METHYL-1,2,4-OXADIAZOL-3-YL)-3-PHENYLPROPYL]PHENYL}SULFAMIC ACID (experimental): PTPRB
{4-[2-BENZYL-3-METHOXY-2-(METHOXYCARBONYL)-3-OXOPROPYL]PHENYL}SULFAMIC ACID (experimental): PTPRB
NADH (approved, nutraceutical): PYCR1, PYCR2, AKR1C1, HADH, HSD3B1, AKR1B1, TYR, LDHB, LDHA, CDO1, HSD17B10, HSD11B2, AASS, ALDH1A3, RDH5, ADH1B, BLVRB, ALDH3A2, MT-ND6, MT-ND4L, NDUFA13, MT-ND4, MT-ND5, NDUFA11, DLAT, NDUFA12, NDUFC2, NDUFA10, MSMO1, MT-ND2, MT-ND3, NSDHL, ALDH3A1, MTHFD2, GPD1, ALDH7A1, H6PD, NDUFB10, AKR1C3, LDHC, ADH4, CYB5R3, ALDH3B1, NDUFV2, NDUFV1, HMOX2, PDHA2, PDHA1, GLUD2, ALDH6A1, DHCR7, LDHAL6A, LDHAL6B, HIBADH, IDH3B, HSD11B1, PHGDH, ME3, ME2, GFUS, IDH3A, CYP4A11, HSD17B8, NNT, AMT, NDUFC1, ADH5, ME1, UGDH, HADHA, MDH1, NDUFS8, NDUFS7, MT-ND1, BDH1, AKR1C2, NDUFS6, NDUFS5, EHHADH, CYP17A1, NDUFS4, NDUFS3, NDUFS2, NDUFS1, DLD, MTHFD1, BLVRA, ALDH9A1, NDUFB9, HMOX1, NDUFB8, ADH1A, NDUFB7, GSR, ALDH2, NDUFB6, HPGD, ACADS, NDUFB5, NDUFB4, NDUFB3, NDUFA4L2, NDUFB2, HSD17B3, HMGCR, NDUFB1, HSD17B7, NDUFA9, NDUFA8, NDUFA7, NDUFA6, NDUFA5, HSD3B2, IDH3G, MDH2, NDUFA4, NDUFA3, NDUFA2, NDUFA1, HSD17B4, AKR1C4, IMPDH1, ALDH4A1, IMPDH2, NDUFAB1, ADH7, ALDH1A2, ALDH1A1, ADH1C, HSD17B1, DHFR, GAPDH, ALDH3B2, ALDH1B1, PDHB, SORD, ALDH5A1, GAPDHS, QDPR, NQO2, GLUD1, HSD17B2, NDUFV3, OGDH
4-[3-(2-Chloro-4,5-difluoro-benzoyl)ureido]-3-trifluoromethoxybenzoic acid (experimental): PYGL
5-Chloro-1h-Indole-2-Carboxylic Acid{[Cyclopentyl-(2-Hydroxy-Ethyl)-Carbamoyl]-Methyl}-Amide (experimental): PYGL
5-chloro-N-{4-[(1R)-1,2-dihydroxyethyl]phenyl}-1H-indole-2-carboxamide (experimental): PYGL
AVE-2865 (experimental): PYGL
CP-526423 (experimental): PYGL
Cp403700, (S)-1-{2-[(5-Chloro-1h-Indole-2-Carbonyl)-Amino]-3-Phenyl-Propionyl}-Azetidine-3-Carboxylate (experimental): PYGL
N-(2-CHLORO-4-FLUOROBENZOYL)-N'-(5-HYDROXY-2-METHOXYPHENYL)UREA (experimental): PYGL
N-beta-D-glucopyranosylacetamide (experimental): PYGL, PYGM
PSN357 (status not stated): PYGL
Uric acid (status not stated): PYGL
